Organism: Homo sapiens
Source: ChEA3 tissue library, breast
Content: genes co-expressed with the factor in samples of this tissue

Co-expressed genes (300):
CYLC2, MUC21, PCNPP5, ACTMAP, OR4Q3, ARIH1, HNRNPKP1, RP11-342M1.6, USH1G, RP11-118F2.2, LY9, RP11-162A23.5, IMPDH1P4, WFDC8, UBA52P7, PTH2, GAPDHP27, RBM44, RPL23AP30, RP5-934G17.6, CTC-543D15.1, LYPD8, MARK3P3, RP11-434C1.6, AC000374.1,
DUTP1, XXBAC-B476C20.10, AHCYP8, HNRNPA1P73, CTC-458A3.1, BNIP3P38, RP11-99A14.1, BTF3P5, MTND6P18, EEF1A1P21, SBF1P1, RPL21P66, KRT18P32, RPL21P43, PPIAP16, PHF13, TRAV8-2, RP11-713H12.2, RP11-267J23.1, RP11-490K7.1, ACSL6, RP11-1016B18.1, RP11-330L19.2, RP11-2H8.4, HNRNPKP2,
CLEC19A, GXYLT1P6, RPL31P59, CYCSP38, EEF1A1P24, CLEC4C, RP3-468K18.7, TMEM169, CENPC, RP11-366I13.3, SPOCK2, MTR, CHODL, MTCYBP3, CHP2, ALG1, SPATA21, AMY2A, MYL6P5, P2RX3, RIPOR1, PRKXP1, AGGF1P1, RPL31P7, HSPD1P6,
DNAAF6, RP11-483G21.3, RP11-92K2.2, UROC1, PKD2L2, AP000354.2, RP11-488L18.1, VN1R1, CALML6, CCL15, CTD-2014B16.2, FBXW12, EEF1A1P2, RDH8, CTD-2576F9.1, ARFRP1, AL365202.1, AC006335.11, RP11-369K16.1, TMIGD2, FTH1P4, RP11-57C13.5, ADCY10, OR13I1P, SPATA2P1,
ZBP1, AMZ2P1, ZNF90P1, CLNK, IFT22, RP11-777J24.1, EEF1A1P20, HSD17B8, RP5-859M6.1, ADAM1B, ANKRD7, RP11-444E17.6, RP11-734J24.1, TDRD3, FDPSP3, AP006285.1, AP006285.2, AC005086.1, SLC22A9, EEF1A1P26, DYDC2, RP13-130D24.1, LRRC47, KCNG4, RP11-624J6.2,
PLK3, RPL31P63, MCTP2, GNL1, CRB1, MATN1, HRH4, TRIM73, RPL21P33, POU5F2, ESYT3, EEF1A1P38, ZP2, OR2T6, FAM216B, SHISAL2A, EEF1A1P3, ILRUN, RP11-339A7.1, IL12RB1, TBC1D27P, MYL6P3, LRRC36, HLA-DQB2, IDO2,
EEF1A1P8, SLC19A4P, SPATA31A7, TMEM266, IRAK1BP1, RP11-23J18.1, DMRT1, PRKD1, KIAA1958, ZNF665, RP11-241F15.5, ZZEF1, EEF1A1P33, RP11-382J24.2, SLC26A4, CHAF1B, IL9RP3, IL10, FLACC1, ZBTB43, SP140, RP4-742C19.12, MISO1, GABRA6, CTB-50L17.2,
PABPC1L2A, G6PC2, SRRM5, CSRNP2, RPL4P5, MTFMT, FMO9P, RP1-296G17.3, ADAMTS20, GPR65, EEF1A1P1, MTCO3P21, TMPRSS12, EEF1A1P22, CTLA4, FMO6P, ASIC5, USP9YP4, PRR19, TULP1, RASL10B, RP11-203F10.6, MAST1, RP11-278L15.6, RPS26P28,
IGHVII-28-2, CRTAM, CTD-2006C1.13, RP11-613M5.2, RP11-203I2.2, ZFR2, SBF1, KLF17, GLRA1, GTF3AP1, STK38, GJA8, GAPDHP71, CASP16P, GAPDHP67, ARSF, AL049794.1, MIXL1, AC009414.1, NPFFR1, PSPN, OR1AB1P, TRIM42, CHRNB4, TRGV3,
VWC2, C20orf144, ZNF321P, TRPM3, CRX, SPHK2, SIGLEC14, RNF157, RP11-730A19.5, SAP18P2, RP11-368J21.3, NCR1, ADRA1A, LRFN1, UBE2Q2P2, CTB-33G10.1, OLAH, RP11-193E15.4, PCDHA9, AC105339.1, HSPA1L, RP11-56B16.2, CA6, HSPA8P5, IFT88,
VSIG1, RPL4P1, OR2V1, TMPRSS6, GAPDHP68, APOC1P1, HELB, CCDC60, ZNF684, RP11-407P18.1, ADGRD1, USP50, PIGL, CACNA1I, GAPDHP74, NPM1P42, AL354828.2, CNBD2, RP11-380G5.3, EEF1A1P17, APELA, RP11-69L16.5, STKLD1, PBXIP1, XXBAC-BCX105G6.12,
GTF2IP7, MC2R, NYAP1, LCTL, GAPDHP58, AGBL4, DTWD2, CD3E, HUNK, RP11-368M16.3, TIMM23B, RP11-646I6.3, ARRDC5, ZNF716, MS4A10, ZNF2, ZSCAN10, EEF1A1P25, AC010733.5, RNF222, C2orf92, RAC1P2, DAND5, MTND4P16, PDE11A

Transcription factor: FOXI3 (forkhead box I3)
